Disease: chromosome 16p11.2 deletion syndrome, 220-kb
Species: Homo sapiens
Database: Rat Genome Database disease ontology annotations
Description: A chromosomal deletion syndrome that is characterized by developmental delay, mild intellectual disability and autism spectrum disorder and that has material basis in a partial deletion of the short arm of chromosome 16, specifically a deletion of a 220-kb region on chromosome 16p11.2 (chr16:28.73-28.95 Mb) encompassing approximately 9 genes, including the SH2B1 gene.
Identifier: DOID:0060398
Synonyms: chromosome 16p11.2 deletion syndrome; distal 16p11.2 microdeletion syndrome
Parent terms: is a chromosomal deletion syndrome
Evidence codes: IAGP association of genotype and phenotype

Genes annotated directly (1):
- SH2B1 (SH2B adaptor protein 1): IAGP from ClinVar PMID:25741868
